RERF-LC-MS
Homo sapiens, Harmonizome dataset GDSC Cell Line Gene Expression Profiles

Set type: cell line
Association: gene-cell line associations by differential expression of gene across cell lines
Measurement: gene expression by microarray

High expression (74):
- SELE (selectin E)
- GBX2 (gastrulation brain homeobox 2)
- HGF (hepatocyte growth factor)
- SPINK4 (serine peptidase inhibitor Kazal type 4)
- TCF21 (transcription factor 21)
- GLA (galactosidase alpha)
- SP4 (Sp4 transcription factor)
- MAGEA10 (MAGE family member A10)
- ATG12 (autophagy related 12)
- LCN1 (lipocalin 1)
- CLC (Charcot-Leyden crystal galectin)
- CGA (glycoprotein hormones, alpha polypeptide)
- SERPIND1 (serpin family D member 1)
- HOXA1 (homeobox A1)
- HOXA4 (homeobox A4)
- CD34 (CD34 molecule)
- ANGPT2 (angiopoietin 2)
- DNAJC1 (DnaJ heat shock protein family (Hsp40) member C1)
- TRPA1 (transient receptor potential cation channel subfamily A member 1)
- DIO2 (iodothyronine deiodinase 2)
- PRG2 (proteoglycan 2, pro eosinophil major basic protein)
- DPEP3 (dipeptidase 3)
- TNFSF11 (TNF superfamily member 11)
- DIO3 (iodothyronine deiodinase 3)
- SELL (selectin L)
- MID1 (midline 1)
- NRCAM (neuronal cell adhesion molecule)
- DIRAS3 (DIRAS family GTPase 3)
- HOXA5 (homeobox A5)
- PF4 (platelet factor 4)
- CHRNA9 (cholinergic receptor nicotinic alpha 9 subunit)
- SRP19 (signal recognition particle 19)
- COL4A6 (collagen type IV alpha 6 chain)
- MPO (myeloperoxidase)
- F5 (coagulation factor V)
- ABCA8 (ATP binding cassette subfamily A member 8)
- RND2 (Rho family GTPase 2)
- NR5A2 (nuclear receptor subfamily 5 group A member 2)
- MAGEA4 (MAGE family member A4)
- PRKACB (protein kinase cAMP-activated catalytic subunit beta)
- SLC7A11 (solute carrier family 7 member 11)
- SAGE1 (sarcoma antigen 1)
- S100A3 (S100 calcium binding protein A3)
- NR4A3 (nuclear receptor subfamily 4 group A member 3)
- PHKA1 (phosphorylase kinase regulatory subunit alpha 1)
- PRSS12 (serine protease 12)
- GCLM (glutamate-cysteine ligase modifier subunit)
- GAGE3
- DOLK (dolichol kinase)
- GAGE7 (G antigen 7)
- BMP6 (bone morphogenetic protein 6)
- ABCC2 (ATP binding cassette subfamily C member 2)
- EPHA5 (EPH receptor A5)
- SMOX (spermine oxidase)
- PDZRN4 (PDZ domain containing ring finger 4)
- CRLF2 (cytokine receptor like factor 2)
- AP3S1 (adaptor related protein complex 3 subunit sigma 1)
- ELANE (elastase, neutrophil expressed)
- ACOT9 (acyl-CoA thioesterase 9)
- HHIPL2 (HHIP like 2)
- KCNJ2 (potassium inwardly rectifying channel subfamily J member 2)
- HOXA2 (homeobox A2)
- DNAAF11 (dynein axonemal assembly factor 11)
- RAPGEF2 (Rap guanine nucleotide exchange factor 2)
- HMOX1 (heme oxygenase 1)
- NOVA1 (NOVA alternative splicing regulator 1)
- ALDH1A1 (aldehyde dehydrogenase 1 family member A1)
- B9D1 (B9 domain containing 1)
- HCCS (holocytochrome c synthase)
- PDGFRL (platelet derived growth factor receptor like)
- TEK (TEK receptor tyrosine kinase)
- PDE4B (phosphodiesterase 4B)
- FGG (fibrinogen gamma chain)
- LOC284244

Low expression (105):
- ZGPAT (zinc finger CCCH-type and G-patch domain containing)
- HBE1 (hemoglobin subunit epsilon 1)
- HRH4 (histamine receptor H4)
- MRPL2 (mitochondrial ribosomal protein L2)
- G6PC1 (glucose-6-phosphatase catalytic subunit 1)
- KCNJ1 (potassium inwardly rectifying channel subfamily J member 1)
- NOL12 (nucleolar protein 12)
- GAD1 (glutamate decarboxylase 1)
- ANGPTL2 (angiopoietin like 2)
- PDE6C (phosphodiesterase 6C)
- NECTIN3 (nectin cell adhesion molecule 3)
- PAK1 (p21 (RAC1) activated kinase 1)
- ANKRD27 (ankyrin repeat domain 27)
- LTB4R (leukotriene B4 receptor)
- CCNK (cyclin K)
- DSG1 (desmoglein 1)
- PISD (phosphatidylserine decarboxylase)
- RBFOX1 (RNA binding fox-1 homolog 1)
- GIMAP6 (GTPase, IMAP family member 6)
- RASSF9 (Ras association domain family member 9)
- MYH2 (myosin heavy chain 2)
- ASH1L (ASH1 like histone lysine methyltransferase)
- MPPED2 (metallophosphoesterase domain containing 2)
- LRTOMT (leucine rich transmembrane and O-methyltransferase domain containing)
- NOVA2 (NOVA alternative splicing regulator 2)
- FLJ21369
- GABRG2 (gamma-aminobutyric acid type A receptor subunit gamma2)
- PARD6B (par-6 family cell polarity regulator beta)
- HAVCR1 (hepatitis A virus cellular receptor 1)
- PRPF3 (pre-mRNA processing factor 3)
- ANKRD26 (ankyrin repeat domain 26)
- TRIM3 (tripartite motif containing 3)
- FZD8 (frizzled class receptor 8)
- CCL16 (C-C motif chemokine ligand 16)
- LOC157562
- ITPKB (inositol-trisphosphate 3-kinase B)
- OPCML (opioid binding protein/cell adhesion molecule like)
- PDYN (prodynorphin)
- NR3C2 (nuclear receptor subfamily 3 group C member 2)
- NRXN1 (neurexin 1)
- SLC17A6 (solute carrier family 17 member 6)
- SPRR3 (small proline rich protein 3)
- STK11 (serine/threonine kinase 11)
- SRD5A2 (steroid 5 alpha-reductase 2)
- PLCG1 (phospholipase C gamma 1)
- RBBP9 (RB binding protein 9, serine hydrolase)
- RAD52 (RAD52 DNA repair protein)
- NEUROG2 (neurogenin 2)
- KCNN2 (potassium calcium-activated channel subfamily N member 2)
- NPY (neuropeptide Y)
- BTBD7 (BTB domain containing 7)
- SULT1A3 (sulfotransferase family 1A member 3)
- ACBD4 (acyl-CoA binding domain containing 4)
- ARHGDIG (Rho GDP dissociation inhibitor gamma)
- LPAR2 (lysophosphatidic acid receptor 2)
- PLAAT2 (phospholipase A and acyltransferase 2)
- VNN1 (vanin 1)
- H3C7 (H3 clustered histone 7)
- RARRES2 (retinoic acid receptor responder 2)
- IL37 (interleukin 37)
- BCL2L11 (BCL2 like 11)
- EHF (ETS homologous factor)
- AHSP (alpha hemoglobin stabilizing protein)
- XIST (X inactive specific transcript)
- SCRG1 (stimulator of chondrogenesis 1)
- CHRNA2 (cholinergic receptor nicotinic alpha 2 subunit)
- METTL16 (methyltransferase 16, RNA N6-adenosine)
- CDK5RAP3 (CDK5 regulatory subunit associated protein 3)
- KLRC4 (killer cell lectin like receptor C4)
- PSMD13 (proteasome 26S subunit, non-ATPase 13)
- TIMP4 (TIMP metallopeptidase inhibitor 4)
- BAGE (B melanoma antigen)
- PCYT1B (phosphate cytidylyltransferase 1B, choline)
- RGS12 (regulator of G protein signaling 12)
- KRT33A (keratin 33A)
- CLIC5 (CLIC family member 5)
- CCL8 (C-C motif chemokine ligand 8)
- NIPSNAP3B (nipsnap homolog 3B)
- DYM (dymeclin)
- GHRHR (growth hormone releasing hormone receptor)
- GNRH1 (gonadotropin releasing hormone 1)
- WNK1 (WNK lysine deficient protein kinase 1)
- CYLC1 (cylicin 1)
- STATH (statherin)
- LATS1 (large tumor suppressor kinase 1)
- SENP7 (SUMO specific peptidase 7)
- PCDHA3 (protocadherin alpha 3)
- SCAND2P (SCAN domain containing 2 pseudogene)
- PSG5 (pregnancy specific beta-1-glycoprotein 5)
- EPHA3 (EPH receptor A3)
- DIDO1 (death inducer-obliterator 1)
- MMP8 (matrix metallopeptidase 8)
- LY6D (lymphocyte antigen 6 family member D)
- KLHDC3 (kelch domain containing 3)
- SPP2 (secreted phosphoprotein 2)
- STAR (steroidogenic acute regulatory protein)
- RNF17 (ring finger protein 17)
- RAD9A (RAD9 checkpoint clamp component A)
- GPR88 (G protein-coupled receptor 88)
- NPY5R (neuropeptide Y receptor Y5)
- IVD (isovaleryl-CoA dehydrogenase)
- TAAR2 (trace amine associated receptor 2)
- DDX54 (DEAD-box helicase 54)
- JRKL (JRK like)
- TRPV1 (transient receptor potential cation channel subfamily V member 1)
